Defects of platelet adhesion to exposed collagen
Homo sapiens, Harmonizome dataset Reactome Pathways 2024

Link: https://reactome.org/PathwayBrowser/#/R-HSA-9823587
Set type: pathway
Association: protein-pathway associations from curated pathways
Measurement: association by literature curation

Genes (8):
ADAMTS13, COL1A1, COL1A2, GP1BA, GP1BB, GP5, GP9, VWF
